# LPP-AS1

Organism: Homo sapiens
Source: Enrichr library lncHUB lncRNA Co-Expression
Set type: genes whose expression correlates most with the named gene across public RNA-seq samples
Resource: https://amp.pharm.mssm.edu/lnchub/

Genes (100):
ACTR3C, ADAM20, ANKAR, ANKRD36, ANKRD36B, ANKRD36C, ANKRD61, ARL13A, ATAD2B, ATXN1, BIRC6, BRWD1, C11orf65, CCDC7, CD200R1L, CDR1, DGKH, DIP2C-AS1, DSPP, FSIP2, GCNT7, GDAP2, GLIPR1L1, GPR18, GPR52,
GPR82, HAPSTR1, HYCC2, INO80D, INTS6, KCNRG, KIAA0825, KMT2C, LCOR, LPP, MAK, MAP3K2, MBD5, MYSM1, N4BP2L2, NEBL, NFAT5, NOTCH2NLA, NUFIP2, OCLM, OR1L6, OR2D3, PBOV1, PHC3, PLEKHA3,
POU5F2, PRSS48, PUS7L, RBM12B, RC3H1, RO60, SFT2D2, SHPRH, SLC9C1, SMG1, SPATA31G1, SPDYE1, SPDYE16, SPDYE5, SPINT4, SPMIP2, SUMO4, TAS2R13, TAS2R19, TAS2R20, TAS2R3, TAS2R30, TAS2R31, TAS2R4, TAS2R46,
TAS2R50, TRIM13, TYW5, UBN2, USP45, VMP1, VPS13A, VPS13B, VPS13C, WDR74, ZBTB20, ZBTB37, ZDHHC21, ZNF124, ZNF283, ZNF451, ZNF460, ZNF484, ZNF518A, ZNF678, ZNF717, ZNF780B, ZNF782, ZNF891, ZNF91
